Organism: Mus musculus
Source: miEAA, GO Annotations indirect mature

microRNAs (3):
mmu-miR-183-5p mmu-miR-19a-3p mmu-miR-30e-5p

microRNA set: negative regulation of planar cell polarity pathway involved in neural tube closure (GO:2000168)
